Organism: Mus musculus
Source: Mouse Genome Informatics, Mammalian Phenotype annotations of single-gene genotypes

Genes whose perturbation gives this phenotype (1):
- Sharpin (SHANK-associated RH domain interacting protein): Sharpin<cpdm>/Sharpin<cpdm> PMID:8774148

Further genes annotated to more specific terms (1):
Trp63

Phenotype: abnormal tongue squamous epithelium morphology
any structural anomaly of the scaly epithelial layer of the tongue
Identifier: MP:0000765
Parent terms: is a abnormal tongue epithelium morphology
Child terms with annotated genes: absent tongue squamous epithelium (1)
